Organism: Caenorhabditis elegans
Source: WormEnrichr library GO Molecular Function GeneRIF
Set type: genes linked to the term through PubMed papers that mention both

Genes (31):
- lin-41 (Protein lin-41)
- cep-1 (Transcription factor cep-1)
- lin-45 (Raf homolog serine/threonine-protein kinase)
- oma-2 (CCCH-type zinc finger protein oma-2)
- gld-1 (Female germline-specific tumor suppressor gld-1)
- ceh-23 (Homeobox protein ceh-23)
- tbc-2 (PH domain-containing protein)
- dop-3 (Dopamine receptor 3)
- sid-3 (Tyrosine-protein kinase sid-3)
- rig-3 (Neuronal immunoglobulin domain-containing protein rig-3)
- par-3 (PDZ domain-containing protein;Partitioning defective protein 3)
- mpk-1 (Mitogen-activated protein kinase mpk-1)
- oma-1 (CCCH-type zinc finger protein oma-1)
- grk-2 (G protein-coupled receptor kinase 2)
- pig-1 (Maternal embryonic leucine zipper kinase)
- act-1 (Actin-1)
- nca-2 (Ion transport domain-containing protein)
- vps-34 (Phosphatidylinositol 3-kinase catalytic subunit type 3)
- ndc-80 (Kinetochore protein ndc-80)
- cdc-42 (Cell division control protein 42 homolog)
- smg-8 (Nonsense-mediated mRNA decay factor SMG8)
- elt-3 (Transcription factor elt-3)
- aak-2 (5'-AMP-activated protein kinase catalytic subunit alpha-2)
- skn-1 (BZIP domain-containing protein;Protein skinhead-1)
- ksr-1 (Kinase suppressor of Ras A)
- daf-16 (Forkhead box protein O)
- rab-5 (small monomeric GTPase)
- smg-9 (Nonsense-mediated mRNA decay factor SMG9)
- brap-2 (BRCA1-associated protein homolog 2)
- ces-1 (C2H2-type domain-containing protein)
- cpb-3 (Cytoplasmic polyadenylation element-binding protein 3)

Set: protein kinase binding (GO:0019901)
